negative regulation of NIK/NF-kappaB signaling (GO:1901223)
Mus musculus, miEAA, GO Annotations indirect mature

microRNAs (52):
mmu-miR-1187 mmu-miR-1195 mmu-miR-1199-5p mmu-miR-124-3p mmu-miR-125b-2-3p mmu-miR-126a-3p mmu-miR-126a-5p mmu-miR-136-5p mmu-miR-149-5p mmu-miR-155-5p mmu-miR-17-5p mmu-miR-181a-5p mmu-miR-1933-3p mmu-miR-203-3p mmu-miR-224-5p mmu-miR-24-3p mmu-miR-26a-5p mmu-miR-27a-5p mmu-miR-291b-3p mmu-miR-297a-5p mmu-miR-297b-5p mmu-miR-297c-5p mmu-miR-301b-3p mmu-miR-3065-5p mmu-miR-3089-5p
mmu-miR-3094-5p mmu-miR-3097-3p mmu-miR-3106-5p mmu-miR-324-3p mmu-miR-3473d mmu-miR-384-3p mmu-miR-421-3p mmu-miR-434-3p mmu-miR-466a-5p mmu-miR-466d-5p mmu-miR-466e-5p mmu-miR-466i-5p mmu-miR-466k mmu-miR-466l-5p mmu-miR-466p-5p mmu-miR-5119 mmu-miR-5129-5p mmu-miR-546 mmu-miR-574-5p mmu-miR-673-5p mmu-miR-674-5p mmu-miR-675-3p mmu-miR-705 mmu-miR-717 mmu-miR-7a-5p
mmu-miR-7b-5p mmu-miR-9-5p
